# HHEX (hematopoietically expressed homeobox)

Organism: Homo sapiens
Source: ChEA3, Enrichr query co-occurrence library
Content: the 300 genes that most often appear with the factor in gene lists submitted for enrichment analysis

Co-occurring genes (299):
EGR1, BHLHE40, FOS, DUSP6, AURKB, LMO2, CXCR4, IRF8, DLEC1, HOOK2, ID3, VIM, CEBPB, SGK1, TXNIP, ID2, NCOA3, ICAM1, TOX4, DUSP12, PHLDA1, DDR2, RGS2, CCND1, TINAGL1,
CEBPA, DDIT4, JUN, CTSC, IRF1, CDKN1A, CTSH, ITM2C, ETS1, KLF2, ID1, ZFP36L1, LRIG1, KLF4, MYC, CD74, ATF3, LGALS13, PXDN, TGFBI, CA2, LAPTM5, BTG2, FLI1, VSIG2,
EGR2, MEF2C, CCN2, SOCS2, APOE, CCL2, LYN, HMOX1, LGALS1, CXCL10, TNFAIP3, NFKBIA, IFITM3, ZFP36, ARHGDIB, KLF6, SERPINE2, MAFB, CTSS, IER3, ZFP36L2, KCTD12, CD44, CYP1B1, CXXC1,
NRP1, SLC40A1, FABP5P1, CD14, TGM2, S100A10, C3, PTP4A3, HCK, IGFBP4, CITED2, HSPB1, ADM, ANXA1, GDF15, GATD3, RHOB, SOCS3, CD83, PSMB8, IFIT3, FCER1G, SOX4, SLC38A1, PLK2,
COTL1, BCL6, SMIM29, THBS1, CCN1, ALOX5AP, ERRFI1, POLR2D, IL1B, PRDM1, S100A6, ANXA3, HLX, INPP5D, CD9, PSMB9, MAP3K8, NFIL3, LY86, FN1, TGFBR2, HECA, SELENOP, SMAD7, PTPRC,
ADRB2, S100A4, DUSP5, PTGER4, JUNB, CD36, CCND2, PYGL, PLPPR3, S1PR1, ETS2, TRAF3, LGALS3, MPEG1, IRS2, GADD45G, LITAF, PRNP, FXYD5, CEBPD, GADD45B, CXCL2, CTDSP2, CORO1A, PCDHB16,
NIBAN1, EPAS1, COLEC11, PLAU, IGFBP2, IFITM1, PMAIP1, RGS18, TYROBP, GBP2, COL4A1, LYL1, TSC22D3, CD93, SLC2A3, SRGN, ALDH1A1, FOXO1, FZR1, PRKCB, SDC4, PPARG, RGS10, TENT5A, PLEK,
IER5, PFKFB3, SERPINE1, CSF1R, PKN1, ITGB2, MYO1F, S100A9, CSTB, TRIB1, RAC2, KIF11, CAPG, OSER1, SOAT2, BCL3, OLFML3, RRM2, GNG11, PTGS2, CD55, STAT1, TFPI, S100A8, DHRS3,
G0S2, CD53, PLPP3, PLAUR, SERPINB8, CXCL12, CLU, DNPEP, FOSL2, GCH1, SLC15A3, PDGFB, NFKBIZ, PIK3AP1, CAV1, HPGD, IFIT2, PTPN6, ENC1, SPARC, TIMP3, IGFBP3, BAMBI, CNRIP1, RASGRP3,
LGALS3BP, NEDD9, SORL1, MGST1, PRXL2A, EFNA1, TNC, FADS1, ABCA1, HOOK1, KIT, RUNX1, CELSR1, LONP1, GADD45A, BTG1, IQGAP2, TNFAIP2, DAB2, ALCAM, CD48, IKZF1, ST6GAL1, FCGR2B, GATA2,
IFI30, TIMP1, LCN2, LSP1, NCF2, MT2A, ADAMTS1, PTGS1, PRKCH, LPAR6, ITGA6, TLR2, EMP3, MKI67, DRAM1, DPP4, HEY1, PDK4, TNFRSF1B, ATP1B1, SAMSN1, NR4A2, RGCC, EMP1, BASP1,
ETV5, GRN, GPR183, EFNA2, XBP1P1, TOP2A, CYBB, VCAN, DPYSL2, NR4A1, TNFSF10, PLXND1, CXCL1, COL4A2, ANXA2, UCP2, NOTCH1, RSAD2, IRF5, IGF1, CXXC5, GLUL, CD38, AKAP12
